# lymphotoxin

Organism: Homo sapiens
Source: Harmonizome dataset GeneRIF Biological Term Annotations
Set type: biological term
Association: gene-biological term associations from literature-supported statements describing functions of genes
Measurement: association by literature curation

Genes (16):
- LTB (lymphotoxin beta)
- ZMYND11 (zinc finger MYND-type containing 11)
- TRAF2 (TNF receptor associated factor 2)
- LTA (lymphotoxin alpha)
- TRAF5 (TNF receptor associated factor 5)
- LTBR (lymphotoxin beta receptor)
- BNIPL (BCL2 interacting protein like)
- CXCL8 (C-X-C motif chemokine ligand 8)
- TNFSF14 (TNF superfamily member 14)
- TRAF3 (TNF receptor associated factor 3)
- NFKB1 (nuclear factor kappa B subunit 1)
- RELA (RELA proto-oncogene, NF-kB subunit)
- BIRC2 (baculoviral IAP repeat containing 2)
- MSC (musculin)
- TNF (tumor necrosis factor)
- DIABLO (diablo IAP-binding mitochondrial protein)
